Organism: Homo sapiens
Source: Harmonizome dataset GeneRIF Biological Term Annotations
Set type: biological term
Association: gene-biological term associations from literature-supported statements describing functions of genes
Measurement: association by literature curation

Genes (8):
B9D1 CC2D2A CEP290 MKS1 RPGRIP1L SHH TCTN2 TMEM67

Gene set: meckel
